microRNA: mmu-miR-6962-3p
Species: Mus musculus
Database: DIANA-TarBase v9

Targets supported by HITS-CLIP (2):
Myadm, Plagl2
